Organism: Homo sapiens
Source: MSigDB 2026.2.Hs, Human Phenotype Ontology

Members (246):
AGPAT2, AKT1, AKT2, ALG9, ALMS1, ANTXR2, AR, ARL6, ATM, BARD1, BAZ1B, BBIP1, BBS1, BBS10, BBS12, BBS2, BBS4, BBS5, BBS7, BBS9, BMP15, BMPR1A, BNC1, BRCA1, BRCA2,
BRIP1, BSCL2, BUD23, C14orf39, CBX2, CCDC28B, CDC20, CDH1, CDKN2A, CEP19, CEP290, CFAP418, CHD7, CHEK1, CHEK2, CIDEC, CLIP2, CLPP, CORIN, CPLX1, CTBP1, CTNNB1, CYB5A, CYP11B1, CYP17A1,
CYP19A1, DAP3, DCAF17, DHH, DHX37, DICER1, DMRT1, DNAJC30, DUSP6, EIF4H, ELN, EMX2, EPCAM, ERAL1, ERBB2, ESR1, EWSR1, F7, FBXO43, FGF17, FGF8, FGFR1, FGFR2, FIGLA, FKBP6,
FLI1, FLT1, FOXE1, FOXL2, FSHR, GATA4, GNAS, GNRH1, GNRHR, GTF2I, GTF2IRD1, GTF2IRD2, HARS2, HFM1, HNF1A, HROB, HS6ST1, IDH1, IDH2, IFT172, IFT27, IFT74, INSR, KEAP1, KISS1,
KISS1R, KPNA7, KRAS, LARS2, LEP, LEPR, LETM1, LHB, LIMK1, LIPE, LMNA, LMNB2, LZTFL1, MAP3K1, MBD4, MCM8, MDM2, METTL27, MID1, MKKS, MKS1, MLH1, MMP14, MMP2, MOS,
MRE11, MRPS22, MSH2, MSH3, MSH4, MSH6, MSX1, MT-CYB, MUTYH, MYC, NBN, NCF1, NDNF, NELFA, NHLH2, NLRP2, NLRP5, NLRP7, NOBOX, NPAT, NPHP1, NR0B1, NR5A1, NSD2, NSMF,
NTHL1, NUP107, OFD1, OPCML, PADI6, PALB2, PALLD, PANX1, PATL2, PAX6, PDE11A, PHKA2, PHKB, PHKG2, PIGG, PIK3CA, PIK3R1, PLAAT3, PLG, PLIN1, PMM2, PMS1, PMS2, POLD1, POLE,
POLR3H, POR, PPARG, PPP1R12A, PPP2R3C, PRKAR1A, PRKN, PRLR, PROK2, PROKR2, PSMC3IP, PSMD12, PTCH1, PTCH2, PTEN, PTPN11, RABL3, RAD50, RAD51, RAD51C, RAD51D, RFC2, RNF43, RPS20, SCAPER,
SCLT1, SDCCAG8, SEMA4A, SETBP1, SETD2, SLC37A4, SMAD4, SOX3, SOX9, SPIDR, SPRED1, SPRY4, SRY, STAG3, STK11, STOX1, STX1A, SUFU, TAC3, TACR3, TBL2, TBX1, TGFBR2, TLE6, TMEM270,
TP53, TP63, TRIM32, TRPV6, TTC8, TUBB8, VAMP7, VPS37D, WDPCP, WDR11, WEE2, WNT10A, WNT4, WRN, WT1, WWOX, ZFP36L2, ZFPM2, ZFTA, ZPR1, ZSWIM7

Gene set: HP_ABNORMALITY_OF_THE_OVARY
Abnormality of the ovary. An abnormality of the ovary. [https://orcid.org/0000-0002-0736-9199]
Exact source: HP:0000137
